GO term: regulation of ruffle assembly
Species: Rattus norvegicus
Database: Gene Ontology annotations
Description: Any process that modulates the frequency, rate or extent of ruffle assembly.
Identifier: GO:1900027
Synonyms: regulation of membrane ruffle formation; regulation of membrane ruffling
Parent terms: is a regulation of plasma membrane bounded cell projection assembly
Regulates: regulates ruffle assembly
Child terms with annotated genes: negative regulation of ruffle assembly (6); positive regulation of ruffle assembly (16)
Aspect: biological process
Evidence codes: IBA biological aspect of ancestor; IEA electronic annotation; IMP mutant phenotype; ISO sequence orthology

Genes annotated directly (6):
- Icam1 (intercellular adhesion molecule 1): acts upstream of or within, ISO
- Coro1c (coronin 1C): involved in, IEA; ISO
- Wdpcp (WD repeat containing planar cell polarity effector): acts upstream of or within, ISO
- Rhog (ras homolog family member G): acts upstream of or within, ISO
- Rcc2 (regulator of chromosome condensation 2): involved in, IEA; ISO
- Sh3yl1 (SH3 and SYLF domain containing 1): acts upstream of or within, ISO | involved in, IBA

Genes annotated directly: involved in, ISO (5):
Cav1, Usp17l8, Usp17la, Usp17la2, Usp17lh

Shown not to apply (1):
- P2rx4 (purinergic receptor P2X 4): involved in, IMP PMID:17299767

Further genes annotated to more specific terms (22):
- Def8 (differentially expressed in FDCP 8 homolog)
- Ndel1 (nudE neurodevelopment protein 1-like 1)
- Arhgap24 (Rho GTPase activating protein 24)
- P2ry12 (purinergic receptor P2Y12)
- Carmil2 (capping protein regulator and myosin 1 linker 2)
- Nlgn1 (neuroligin 1)
- Pfn1 (profilin 1)
- Eps8l2 (EPS8 signaling adaptor L2)
- Mtor (mechanistic target of rapamycin kinase)
- Kank1 (KN motif and ankyrin repeat domains 1)
- Stap1 (signal transducing adaptor family member 1)
- Rac1 (Rac family small GTPase 1)
- Cyfip1 (cytoplasmic FMR1 interacting protein 1)
- Eps8 (EGFR pathway substrate 8, signaling adaptor)
- Fam98a (family with sequence similarity 98, member A)
- Eps8l1 (EPS8 signaling adaptor L1)
- Pfn2 (profilin 2)
- Tacstd2 (tumor-associated calcium signal transducer 2)
- Evl (Enah/Vasp-like)
- Cobl (cordon-bleu WH2 repeat protein)
- Plekhm1 (pleckstrin homology and RUN domain containing M1)
- Hras (HRas proto-oncogene, GTPase)
